intracellularly calcium-gated chloride channel activity
Xenopus tropicalis, Gene Ontology annotations

Enables the transmembrane transfer of chloride by a channel that opens in response to stimulus by a calcium ion or ions. Transport by a channel involves catalysis of facilitated diffusion of a solute (by an energy-independent process) involving passage through a transmembrane aqueous pore or channel, without evidence for a carrier-mediated mechanism.

Identifier: GO:0005229
Synonyms: intracellular calcium activated chloride channel activity
Parent terms: is a chloride channel activity; is a ligand-gated monoatomic anion channel activity; is a intracellularly calcium-gated channel activity
Aspect: molecular function
Evidence codes: IBA biological aspect of ancestor; IEA electronic annotation

Genes annotated directly: enables, IEA; IBA (5):
- clca1 (chloride channel accessory 1 gene 1)
- clca1.2 (chloride channel accessory 1 gene 2)
- clca1.3 (chloride channel accessory 1 gene 3)
- clca2 (chloride channel accessory 2)
- clca4 (chloride channel accessory 4 gene 1)

Genes annotated directly: enables, IBA (5):
ano1, ano2, ttyh1, ttyh2, ttyh3
